# PD228841

Organism: Homo sapiens
Source: Probes & Drugs

Targets (8):
- ALDH1A1 (aldehyde dehydrogenase 1 family member A1): biochemical pActivity 4.4
- HPGD (15-hydroxyprostaglandin dehydrogenase): biochemical pActivity 4.45
- KDM4E (lysine demethylase 4E): biochemical pActivity 4.6
- KMT2A (lysine methyltransferase 2A): biochemical pActivity 4.9
- MEN1 (menin 1): biochemical pActivity 4.9
- NPC1 (NPC intracellular cholesterol transporter 1): biochemical pActivity 5.85
- RAB9A (RAB9A, member RAS oncogene family): biochemical pActivity 6.05
- SMN1 (survival of motor neuron 1, telomeric): biochemical pActivity 4.95
